GO term: isopentenyl diphosphate biosynthetic process, methylerythritol phosphate pathway
Species: Pseudomonas aeruginosa PAO1
Database: Gene Ontology annotations
Description: The chemical reactions and pathways resulting in the formation of isopentenyl diphosphate by the methylerythritol phosphate pathway, also known as the mevalonate-independent pathway. Isopentenyl diphosphate (IPP) is the fundamental unit in isoprenoid biosynthesis and is produced from pyruvate and glyceraldehyde 3-phosphate via intermediates, including methylerythritol 4-phosphate.
Identifier: GO:0019288
Synonyms: isopentenyl diphosphate anabolism, mevalonate-independent pathway; isopentenyl diphosphate biosynthesis, mevalonate-independent; isopentenyl diphosphate biosynthesis, non-mevalonate pathway; isopentenyl diphosphate biosynthetic process via 1-deoxy-D-xylulose 5-phosphate; isopentenyl diphosphate biosynthetic process, MEP pathway; isopentenyl diphosphate biosynthetic process, mevalonate-independent
Parent terms: is a isopentenyl diphosphate biosynthetic process; is a glyceraldehyde-3-phosphate metabolic process
Aspect: biological process
Evidence codes: IBA biological aspect of ancestor; IEA electronic annotation

Genes annotated directly (3):
- lytB (4-hydroxy-3-methylbut-2-enyl diphosphate reductase): involved in, IEA; IBA
- ispG: involved in, IBA; IEA
- dxs (1-deoxy-D-xylulose-5-phosphate synthase): involved in, IBA; IEA

Genes annotated directly: involved in, IEA (4):
dxr, ispD, ispE, ispF
